Organism: Mus musculus
Source: Enrichr library Allen Brain Atlas
Set type: genes expressed above or below the brain average in a brain structure
Resource: http://www.brain-map.org/

Up-regulated or higher (301):
Abca8b, Abcc6, Abcg2, Abhd14b, Abhd16b, Acvr2a, Acy1, Adcy6, Agtr1a, Ahsg, Aire, Aldh18a1, Alkbh2, Amigo3, Angel2, Apln, Armc10, Armc7, Atg10, Rad54l, Aup1, Axl, Azin1, B3gat2, Bcorl1,
C17ORF50, C19ORF25, C1ORF177, C3ORF14, C6ORF141, Camk2d, Capn9, Carm1, Cav1, Ccdc137, Ccdc42, Ccdc80, Cdh16, Cdh4, Cdhr1, Cdrt4, Cenpn, Cep72, Cer1, Cetn3, Chchd6, Chic2, Cldn10, Cldn19, Clec11a,
Cmbl, Cmpk1, Cmtm4, Cnga2, Cnot1, Cnot9, Col23a1, COMMD3-BMI1, Crb1, Crim1, Crisp2, Crispld1, Crtc2, Cyp1a2, Cyp8b1, Dach1, Dhrs11, Dlg5, Dmbt1, Crp, Dmwd, Dnajb11, Dus1l, E2f2, E2f4, Ecel1,
Efna1, Eif2b2, Eif3b, Eml6, Entr1, Epha6, Ergic1, Erlec1, Erlin1, Esr1, Erf, Fam162a, Fam181b, Fance, Fem1a, Fgd2, Fgf13, Filip1, Fndc7, Foxj3, Foxo1, Ftcd, Fyco1, Fzd3, Gcc2,
Gdf9, Glce, Gnat3, Gng7, Gprc6a, Gps2, Grhl1, Grxcr2, Gspt2, Gtf2a2, Gtf2e1, Gtf2f2, Haus8, Ppox, Hinfp, HIST1H2BI, Hlcs, Hps1, Hsd17b10, Hsd3b1, Ift122, Il17b, Il24, Il25, Ilkap,
Itgb8, Itpripl1, Kcnc4, Kcne2, Kcnv2, Kctd4, Kctd6, Kdm6a, KIAA0020, KIAA1598, Kif23, Klk12, Kng1, Kremen2, Krt1, Lman2l, Lmo7, Lpl, Lrrc42, Lsm12, Ltk, Lypd1, Mapkapk2, Marcksl1, Mcoln2,
Mdp1, Meig1, Melk, Mphosph6, Mrps31, Msx2, Mtfp1, Myo5b, N4bp2l1, Nanp, Ncoa2, Neurl1a, Nfu1, Nhsl1, Nipbl, Nkain2, Nle1, Nlrp5, Nme8, Nmt2, Nol11, Npy2r, Nr2f6, Nt5dc2, Nucb2,
Nup43, Otol1, Otulinl, Oxtr, P2ry12, Pak3, Paqr3, Parp14, Pax9, Pbld1, Pcdh18, Pde6a, Pdk1, Pex3, Pkia, Pkig, Plcz1, Plekhf2, Plk5, Plscr3, Plscr4, Plxnc1, Plxnd1, Poglut2, Polr2k,
Pou2af1, Ppm1g, Ppm1j, Ppp1r7, Ppp2ca, Prkcz, Proc, Prph2, Prph, Prr15l, Prr3, Ptger4, Ptpn1, Ptrh2, Ptx3, Pxn, Rab27a, Ralgps2, Rcc1l, Rdh12, Rfc5, Rfx3, Rhbdd1, Rhbdf2, Rnf121, Rnf130,
Rnpepl1, Rprm, Rreb1, Rtn4rl1, Rxrg, Saa1, Sbsn, Sdcbp2, Sele, Selenok, Serp2, Sf3a1, Shmt1, Shmt2, Six1, Slc15a1, Slc16a14, Slc25a22, Slc25a35, Slc25a43, Slc26a2, Slc2a10, Slc2a3, Slc44a3, Slc44a4,
Slc67a1, Slco2b1, Slitrk5, Smoc1, Smpd4, Smpdl3b, Sox18, Sox8, Spaca1, Spint1, Ssr3, Sstr1, St14, Stn1, Styk1, Tcf23, Tek, Tm4sf4, Tmem218, Tmlhe, Tox3, Tprg1, Traf1, Trh, Trhr,
Trim24, Trim25, Trim28, Trmt2a, Trmt5, Trpc7, Tsga10ip, Ucp2, Ulbp1, Unc5d, Vil1, Wipf1, Wnt1, Wwp2, Xkr8, Xrcc6, Yap1, Yipf5, Ypel1, Zbtb35, Zdhhc6, Zfp57, Zswim3, Zxdc

Down-regulated or lower (300):
6430548M08Rik, Ccr10, Acss2, Adamtsl3, Adipor2, Adss1, Alpi, Ankrd24, Antkmt, Anxa5, Arfgef2, Arhgef10l, Arrdc3, Aspa, Atg4a, Atp1a2, Atp1b3, Bmf, Bpgm, Bsdc1, C10ORF2, C16ORF13, C17ORF89, C1galt1c1, C1ql4,
C2ORF44, C2ORF88, C9ORF69, C9orf72, Ca2, Cacna2d2, Cadps, Catsper3, Ccdc120, Ccl1, Cd109, Cd55, Cdh5, Cdk15, Cdk5, Cdr2l, Cebpg, Chchd10, Chchd3, Cldn11, Cldn12, Cldn22, Cldn5, Clec14a, Clec5a,
Clic4, Clvs1, Cmc1, Cntn2, Col11a2, Copa, Cox5a, Cpeb2, Cpm, Cpne3, Cryab, Cryba4, Csf1, Csrp1, Ctns, CTSV, Cyp27a1, CYP2F1, Dcp1b, Ddit3, Ddr1, Deptor, Dmap1, Dnajc11, Dock11,
Drd5, Eci1, Edil3, Eif4a2, Emb, Eno2, Enpp2, Eogt, Ephb1, Ergic2, ERVFRD-1, Esam, Evi2a, Fads6, Fam53c, Fbxo3, Fbxw5, Fgf18, Fgfr2, Fnbp1, Fndc5, Foxj1, Fpr2, Fsd1, G6pdx,
Gatm, Gfra3, Glrx, Gp2, Gpr107, Gpr37l1, Gpx2, Gpx4, Gramd2b, Grhl2, Gsn, Gtpbp8, Gtse1, Gyg1, H1f6, Hadhb, Hcfc1r1, Hcn2, Hcn3, Hivep1, Hjurp, Hjv, Hmmr, Hoxa10, Hpf1,
Hs6st3, Hsp90b1, Hspa8, Icam1, Idh2, Idh3b, Il6st, Immp2l, Immt, Inpp5a, Itgb1, Itpk1, Kbtbd12, Kcnj10, KIAA0930, Kif13a, Kif5a, Kiss1r, Klc4, Klhdc8a, Klhl9, Klk6, Lgi3, Llgl1, Lpar1,
Lpar6, Lpin1, Lrig3, Lrrc10, Lrrc10b, Lrrc8c, Lypla1, Map2k6, Mcam, Mcm8, Mier1, Mkrn3, Mlph, Mobp, Mog, Mrps15, Ms4a8a, Mag, Nags, Ndrg1, Ndufab1, Ndufb5, Neil1, Nfasc, Nfatc2,
Nfatc3, Nif3l1, Nmral1, Nod1, Noxa1, Npc1, Nr0b2, Nudcd1, Nus1, Oat, Onecut1, Opalin, Or10j5, Or4k5, Or4n5, Paqr5, Pax4, Pcdhb11, Pcdhb15, Pcgf2, Pdcl3, Pde3a, Pex13, Phactr4, Phgdh,
Phlpp1, Plcb4, Plekhg3, Plekhh1, Plp1, Plxnb3, Pnn, Pnpla6, Ppard, Ppie, Ppp1r14a, Ppp2r3a, Pptc7, Prdx1, Mbp, Prkcb, Prom1, Psat1, Pstk, Ptchd1, Pmp22, Pym1, Qdpr, Rad50, Rasa4,
Rbms1, Rgs5, Riiad1, Rnf112, Rpp30, Rprd1b, Rrp1b, Rufy2, Samd10, Sc5d, Scn1a, Scn4b, Scrt1, Selenop, Septin4, Septin7, Serpina11, Sgk1, Shc1, Sik3, Sirt2, Slc12a2, Slc16a1, Slc25a39, Slc28a3,
Slc38a2, Snupn, Snx19, Snx9, Sod1, Sod3, Spast, Spesp1, Stard5, Stip1, Stk33, Stxbp3, Suclg1, Tchp, Tcirg1, Tex13b, Timm23, Tmem169, Tmem41b, Tmtc4, Tom1l2, Top3a, Tpst2, Trim59, Trim66,
Tsc22d3, Tspan17, Tspan2, Tstd2, Ttll10, Ttll9, Ttyh2, Ugt8a, Unc5b, Uqcr10, Urod, Vcl, Vegfb, Vezf1, Vwf, Zan, Zcchc17, Zdhhc9, Zfp30, Zfp689, Zmynd19, ZNF251, ZNF449, ZNF804B, ZNF91

Set: Cortical amygdalar area, posterior part, lateral zone
